Organism: Mus musculus
Source: miEAA, miRTarBase mature

microRNAs (6):
mmu-miR-5120 mmu-miR-19b-3p mmu-miR-425-5p mmu-miR-1892 mmu-miR-340-5p mmu-miR-17-5p

microRNA set: Nsg2
